Organism: Homo sapiens
Source: Harmonizome dataset PFOCR Pathway Figure Associations 2024
Set type: pathway
Association: protein-pathway associations extracted from figures in published literature
Measurement: association by literature curation

Genes (30):
APP, ASAH1, BUB3, CAMKK2, CCNH, CDK4, CDK6, CNOT7, COL2A1, DHFR, E2F2, E2F7, ETV3, GABPB1, GRK6, GTF2H1, GTF2H4, ID2, IGFBP7, MAD2L1, NDN, PARP1, PARP2, PFAS, PPP1CC,
PPP1R2, RBL1, RBL2, RYBP, TOB2

Gene list: PMC2593440__F3
Network of differentially expressed genes in the cell cycle control pathway in sorted R1/R2 Eklf-/- E13.5 fetal liver cells (Pathway Figure Optical Character Recognition, )
Study: PMC2593440
Link: https://pfocr.wikipathways.org/figures/PMC2593440__F3.html
